Organism: Rattus norvegicus
Source: Gene Ontology annotations
Aspect: molecular function
Evidence codes: IBA biological aspect of ancestor; IDA direct assay; IEA electronic annotation; IMP mutant phenotype; IPI physical interaction; ISO sequence orthology; ISS sequence or structural similarity

Genes annotated directly (11):
- Adcyap1 (adenylate cyclase activating polypeptide 1): enables, ISS; IBA; ISO
- Cck (cholecystokinin): enables, ISO
- Fyn (FYN proto-oncogene, Src family tyrosine kinase): enables, IPI with Prlr PMID:7935483
- Ghrh (growth hormone releasing hormone): enables, IBA
- Gria1 (glutamate ionotropic receptor AMPA type subunit 1): enables, IPI with Oxtr PMID:25539504
- Jak2 (Janus kinase 2): enables, IPI with Ghr PMID:11244571
- Lep (leptin): enables, IDA PMID:9070213
- Pth (parathyroid hormone): enables, IMP (has input Pth1r) PMID:11604398; ISS; IEA; ISO
- Pthlh (parathyroid hormone-like hormone): enables, ISS; IBA; ISO
- Ptpn11 (protein tyrosine phosphatase, non-receptor type 11): enables, ISO
- Vip (vasoactive intestinal peptide): enables, IBA; ISO

Further genes annotated to more specific terms (11):
Ucn2, Gnrh1, Psmc5, Gnao1, Ucn, Gpha2, Crh, Ucn3, Col7a1, Gphb5, Gnas

GO term: peptide hormone receptor binding
Binding to a receptor for a peptide hormone.
Identifier: GO:0051428
Synonyms: polypeptide hormone receptor binding
Parent terms: is a hormone receptor binding
Child terms with annotated genes: gonadotropin-releasing hormone receptor binding (1); thyrotropin-releasing hormone receptor binding (3); corticotropin-releasing hormone receptor binding (7)
